N-arachidonyl glycine receptor (GPR18)
Therapeutic Target Database, literature-reported target

Gene: GPR18
Synonyms: NAGly receptor; GPCRW; G-protein coupled receptor 18
Function: Receptor for endocannabinoid N-arachidonyl glycine (NAGly). However, conflicting results about the role of NAGly as an agonist are reported. Can also be activated by plant-derived and synthetic cannabinoid agonists. The activity of this receptor is mediated by G proteins which inhibit adenylyl cyclase. May contribute to regulation of the immune system. Is required for normal homeostasis of CD8+ subsets of intraepithelial lymphocytes (IELs) (CD8alphaalpha and CD8alphabeta IELs)in small intstine by supporting preferential migration of CD8alphaalpha T-cells to intraepithelial compartment over lamina propria compartment, and by mediating their reconstitution into small intestine after bone marrow transplant (By similarity). Plays a role in hypotensive responses, mediating reduction in intraocular and blood pressure (By similarity). Mediates NAGly-induced process of reorganization of actin filaments and induction of acrosomal exocytosis.

Drugs by highest clinical status
Investigative: N-arachidonoylglycine (agonist); arachidonylcyclopropylamide (agonist); O-1602 (agonist); abnormal cannabidiol (agonist)
